Organism: Homo sapiens
Source: Enrichr library CellMarker 2024
Set type: marker genes of a cell type
Resource: http://bio-bigdata.hrbmu.edu.cn/CellMarker/

Genes (11):
CD3G, TCF7, FOXP3, HAVCR2, TNFRSF4, LAG3, CD3D, CD3E, CD8A, PDCD1, PTPRC

Gene set: T Cell Intestine Human
